Pica pica: curated Gene Ontology annotations
Source: UniProt-GOA
Evidence codes: ISS sequence or structural similarity

CD4-positive, alpha-beta T cell activation (biological process, GO:0035710)
- IL-18 (Interleukin-18): involved in, ISS

positive regulation of lymphocyte proliferation (biological process, GO:0050671)
- IL-18: involved in, ISS

positive regulation of type II interferon production (biological process, GO:0032729)
- IL-18: involved in, ISS
